Gene list: organic substance catabolic process
Species: Homo sapiens
Database: Harmonizome dataset GO Biological Process Annotations 2015
Description: The chemical reactions and pathways resulting in the breakdown of an organic substance, any molecular entity containing carbon. (Gene Ontology, GO_1901575)
Link: http://amigo.geneontology.org/amigo/term/GO:1901575
Set type: biological process

Genes (1383):
ZFP36L2, UBR2, FUT6, GLYR1, CNOT11, PGM2, RPA2, PNLIPRP3, HINT1, PSMA5, SUOX, PEX2, CTH, PINK1, BGN, KEAP1, MMP3, AFMID, TUT1, ACOX3, MAPDA, PAFAH1B3, PNRC2, USP39, PDE1A,
PLA2G4E, PGAM2, PLCXD3, FBXO9, BECN2, UBE2C, LRSAM1, PON1, PGK1, HERPUD1, CRBN, SAMHD1, IRS1, FBXO31, GPC3, NAGK, OXCT2, ACADVL, TET2, HMGCL, PGK2, RPS13, RNF8, AMY2A, ZFP36L1,
ADH7, FTCD, USP19, OMD, PDE5A, EXOG, HYAL4, HPRT1, NDFIP1, DPYD, RPS4Y1, PLA2G2A, EXOSC1, RPL7A, CUL5, HGSNAT, PSMB3, RAD9A, DENND3, ALDOC, SIAH1, EXOSC7, ACE, OGDHL, PLB1,
PLAAT4, DDB1, ACMSD, FBXW5, PAH, PSME4, MTRR, ACAT1, SLC25A21, ZRANB3, PSMD2, RPL11, SPATA18, OAS2, PFKM, MMAA, ACADM, TOR1A, IMPA1, BCKDHB, FBXO4, DICER1, CDC20, PFKFB2, RPL10,
USP37, UBE3A, RPS10, PFKFB4, THRAP3, PJA1, PPP2R5D, UBE2J2, USP17L8, NANOS2, AGL, COMT, DNASE2, PLBD2, USP14, LIG1, POLR2G, GK2, AKR1B10, TRIM38, CNOT8, PNPLA8, LTA4H, NUDT12, HMMR,
LEP, CNOT12, ARG1, USP50, DUT, USP22, SHMT1, LSM7, NR1D1, PRODH2, USP10, RPL13, RPS27A, RAD23B, HECTD3, BCKDHA, BLVRA, ELOC, PYGB, HYAL3, GPT2, PSMB9, CDC34, USP21, TNFAIP1,
CCNB1, CDC16, RPS4X, KYAT3, UPB1, PSME2, DAB2IP, SCARF1, DDO, RNF121, UCHL1, SIRT1, SULT2A1, FBXO8, SMG9, LGMN, IVD, DDHD1, UGT1A4, YOD1, PSMA3, AKR1A1, XYLB, RNASE2, MGME1,
PABPC4, USP6, XDH, GAPDH, HSP90B1, ENPEP, PSMC1, GCK, CLN8, CTSH, IMPA2, LSM6, DDAH2, FBXO21, FOXRED2, BLM, DMGDH, ACOT4, AMPD3, IDO2, AMDHD2, UBE2G2, CLPS, GCAT, CNOT7,
AMACR, LDHA, CUL4A, SPHK1, PDE1B, SCP2, PGD, AMFR, CYP3A5, NEU3, TOM1L1, EXO1, NEDD8, PLD2, ADH5, GPT, SMG6, DFFA, CHIT1, ALDH1L2, ECPAS, CYCS, LSM2, PROCA1, DAGLB,
RPL38, EIF3E, CYP4F2, OTC, USP28, RAD1, USP35, PLCB4, DCN, GPC4, KIF14, SDC3, DERL1, CUL2, ABCD2, RENBP, PLCH1, UBB, USP17L7, CTIF, DBH, PML, MAGOH, GEN1, AMDHD1,
TMEM67, H1-0, DLST, KYAT1, AURKA, MT3, CDC26, HMOX1, PSMF1, ANAPC4, DTD1, ENPP1, CASP3, RPS5, DAGLA, FUT9, PLA2G7, PLCD1, CIT, FGF2, NEU1, EXOSC2, KYNU, LRCOL1, CSAD,
CCNF, RAB12, PPP1CC, SMG5, PSMB1, DIS3, NSFL1C, APTX, BMAL1, RAD50, CDK1, ANAPC7, PAFAH2, FBH1, PHKG1, CCNH, DNASE2B, UBE2G1, ALLC, RAD52, INPP5F, USE1, GALK1, STT3B, PLA2G2D,
GLA, HAL, DECR1, APOBEC2, INPP5K, RPS15A, BDH1, MLYCD, PRDX6, RPL23, PSMB10, PGM5, SLX4, SUPV3L1, RPL30, APLF, DNASE1, PAOX, UBE2H, ETHE1, USP24, RPL31, PYGL, ERCC1, POLD1,
PGM2L1, FBXW7, CDK5, PGAM4, OGDH, PSMB7, RPS2, ACOD1, RPS20, PRELP, HYAL2, CPT1A, RPL36, EXOSC4, BPGM, ENPP7, NCBP1, DIS3L, COLQ, TAT, ENC1, PTPN23, CLN3, ACADL, IDO1,
PHKA1, ACOT7, RBM8A, UCHL5, NCEH1, PHKG2, FUT8, SGPL1, SYVN1, RPS9, MAOB, GSPT2, DROSHA, RNF20, LNPEP, MCCC2, RPA3, NT5E, APOBEC1, SEC61B, RPL34, PGLS, MAGEC2, EXOSC6, CYP1A1,
PNPLA6, PSMD13, BUB3, USP15, GGT1, FUCA1, NAPEPLD, SDC2, ENDOG, LSM3, NUB1, RNF111, APOE, CD44, MBD4, KPNA1, ENPP3, HK1, GTF2H1, CNOT3, RNPS1, BAG6, PLA2G6, GTF2H3, MLH1,
GOT2, ENDOV, TREX1, USP36, GCDH, YWHAH, FABP4, PDHA2, NOS1, RPL3, ZNRF1, RPL35A, PTPMT1, XRN1, UBA6, IDNK, NHLRC1, PPP1CB, ELANE, ACADSB, AKR1D1, RNASEH2B, MCCC1, EHHADH, SMARCAD1,
USP9X, PEX7, USP44, EXOSC3, OVGP1, ECE1, TRIM24, DHTKD1, PSMB11, PSMC5, BTRC, ABHD10, ERCC5, HAAO, UBE2U, PNPLA1, CNOT10, NUDT5, TGFB1, RAD23A, PDXP, SLC25A17, USP17L17, WWP1, ACOXL,
ARIH1, AKR1C3, MANBA, VPS4B, KLK4, BSCL2, NBAS, BUB1B, RPLP2, NPLOC4, PDE7B, RPS29, PON3, UBD, CPS1, TBL1X, CNOT2, DNASE1L2, FAH, FBXW4, CDA, DNAJB9, ATG7, SNX17, CACUL1,
SLC6A3, HK2, LYG2, CEMIP, HAO1, USP33, TSG101, HTRA2, PKM, GK5, PLA2G3, PLA2G5, PSMD11, TUT7, PCBD1, GGACT, RPS12, ITCH, CSPG5, PSMD3, LYVE1, HPSE2, AGAP3, LIPK, RNF168,
PPP1R8, PDE2A, ACOX1, RPL14, PLCD3, SMG8, SPO11, PSMD5, EXO5, RPL32, CPT2, BDH2, HDAC6, PNLIP, MTA1, PSMB4, PSMD12, FBXO5, CLPSL2, FBXO11, ADAMTS12, RPL18, FBXO22, BLVRB, LIPG,
EIF4B, PSMD10, USP9Y, RPS24, GLDC, GALC, FBXL3, LPIN2, NEIL1, RPS23, TUT4, HDC, HADHB, ENO1, RPL41, URAD, CSPG4, RNH1, USP25, H6PD, ASPG, MVB12B, HSD17B11, HK3, PPP1CA,
ABHD4, UBXN11, HGD, HADHA, RBCK1, EXOSC5, NEIL2, RBBP8, SPACA3, RNF4, ECRG4, CYP4A11, PLA2G12A, LUM, ATXN3, CAPN1, EXOSC9, PGLYRP3, RPA1, USP7, FUT5, EDC4, CDK2, ERLIN2, DPYSL4,
USP38, PNPT1, PCCB, PFKFB1, TGFB1I1, ACHE, UBE2V2, ACE2, HADH, PAN2, BAP1, RNF43, DCP1A, WWP2, TKTL1, DLD, NEDD4, CUL7, APOBEC3C, UBC, RAD51C, CYP26A1, UCHL3, UBE2J1, NT5C2,
HSD17B14, P2RX7, NEU4, NEK2, HEXA, PSMD6, SETMAR, UBR5, ADRB1, GPRASP1, NFE2L2, CYP2A6, SDF2L1, MRE11, PLBD1, RNF187, PSMC6, AGO3, RPS25, PSME1, PSMD8, LONP1, UGT2B4, PPP2R2A, PPAT,
UFD1, GM2A, ADA, CYP39A1, NUDT15, SDC1, PNP, SIRT2, AGXT, ERCC8, IDS, PLCXD2, XPNPEP1, RHBDD1, ABCE1, ERN2, ALDOB, SMUG1, DNASE1L3, RPL37, CSDE1, USP2, ANAPC1, RPS19, ANAPC5,
PCYOX1L, LIPJ, NT5C3A, CYP3A4, UBR3, DHX34, DCTPP1, ITPA, USP18, PPP2CB, HOGA1, LIPH, ADA2, LPIN3, LYPLAL1, ERN1, RPS15, TPI1, PYGM, PARK7, USP11, ENO3, CNOT4, KCTD10, CLN5,
CHIA, APOBEC3F, GALNS, UBE2L3, EIF4A3, DIO3, PGM1, UBE2D2, PNKP, LYG1, RPL13A, LIPE, CUL4B, PABPC1, TRIM9, USP5, ENPP2, USP12, RPSA, UBE4A, UBA1, NUDT3, RNF34, SYNJ1, PLD3,
RPS16, SEL1L, KCTD13, ENTPD3, HYAL1, PLA2G15, ACAD11, APOB, MMP20, DIS3L2, CLN6, USP4, ECI1, PSMB2, SIAH3, TREH, CPN1, SRD5A2, UBXN2A, ACER1, EIF4A2, PSMD9, PLK1, RPL9, MMUT,
TYMP, ERLIN1, CYLD, PLA2G4C, PRTFDC1, DCP2, ABCD1, MIOX, LIPM, RNF175, HNRNPD, PSMB5, BAD, DDX6, USP17L1, DPYSL3, MAOA, USP27X, HSPG2, UBE4B, ABCD3, RFFL, GSTZ1, UBA7, PHKB,
NOS3, HSD17B10, THNSL2, CNOT9, HSD17B6, DNA2, SMPD1, UNG, CYP1B1, RPL35, ANGPTL3, FUCA2, APOC2, RPL23A, TDO2, USP32, ABHD5, TENT2, PRKACB, MVB12A, HPD, PSMB8, DPYS, SQSTM1, GLUD2,
FBXL15, ALDH3B1, PRPF19, FUT7, LPL, GUSB, HMOX2, PLA2G10, PYM1, AASS, EDEM1, GPC6, RPL26, NUDT1, UPF3B, SMURF2, PKLR, GOT1, OXCT1, VPS4A, PDE10A, ALDH7A1, PAIP1, SMPD4, CPT1C,
HMGB2, TST, EPHX2, PHKA2, MGLL, PLA2G4A, RPLP0, SPOP, RNASEH2A, RNASE3, UBXN1, NT5M, UBE2D3, RC3H1, SDS, RPS27, XPA, ERI1, LSM4, SRD5A3, SDC4, XPC, USP17L2, DNPH1, GPD1L,
GBA2, AHCY, PLCG2, PRSS16, DPYSL2, PLA2G1B, USP42, COPS3, RPS6, ENTPD1, CYP24A1, RNF5, RNF40, PFKP, SMPDL3A, PIPOX, USP31, RNASET2, PFKL, PLCD4, POLR2D, RPS11, ECH1, PDE7A, G6PC1,
CPT1B, ERCC3, PSME3, WWTR1, USP17L22, PSMA8, PPP2R1A, FAN1, ARRB2, RPL22, KLHL20, NUDT16, USP45, CYP4F12, PCBP2, USP51, NGLY1, PAFAH1B1, RPS14, LIPF, HIBADH, GALE, HACL1, PAN3, USP17L18,
GPC5, VPS28, CRMP1, SELENOS, AGO1, CNP, ENTPD4, ABHD12, FBXL5, GALT, GYG1, ETFDH, VCP, RPS3A, MUS81, INPP5E, ZPR1, RPEL1, FAF1, CUL1, PDE3B, BCAT1, PSMD1, NEDD4L, RPL29,
PDHA1, IAH1, CYP2D6, PGAM1, USP29, ACSF3, ABAT, PCYOX1, CYP4F11, ACOX2, PRKN, QDPR, ASL, ETF1, TDG, NT5C1A, SQOR, ADORA1, ALDH1L1, HIBCH, TREX2, FBXO6, AGO4, FZR1, SMOX,
HKDC1, ASPDH, SMPD3, TATDN1, DDB2, RNF103, PSMD4, UBA52, PLAAT3, UBE2K, USP53, PATL1, RPS28, RPL39, CHP1, AICDA, BCAT2, VPS37A, PGLYRP4, ANAPC2, RPS18, CUL9, FEN1, BIRC2, ASRGL1,
PLIN1, BCKDK, APEX1, GAA, CUL3, RPL27A, LSM1, WNT1, PARN, DFFB, DTL, PSMC3, FUT1, MUTYH, AXIN1, PDE8B, DERL2, HSPA5, MTMR7, CASC3, ALDH3B2, PDE4C, SOCS6, SORD, LIPN,
EIF4A1, TRPC4AP, DXO, CECR2, FBXO7, RPL8, DDHD2, RPL15, NAGA, PCNP, AADAT, USP54, GBA1, PEX13, DERA, PDE3A, PGLYRP1, UBXN8, ENPP6, MCEE, SNX25, ACADS, DBT, PNPLA5, CNOT6,
UHRF2, PSMB6, PLCZ1, UBE2B, QPRT, G6PD, CYP26B1, USP43, APOBEC3H, UBE2I, VCAN, PLCB2, MTAP, DNAJC10, LRTOMT, CYP27B1, ECHS1, MTOR, UBE2D1, STUB1, APOBEC3G, AGXT2, USP30, ALKBH1, DCLRE1A,
PLD6, USP17L19, FMOD, XBP1, ERCC2, PSMC2, RNASEH1, PDE11A, OC90, USP13, NME1, GSPT1, UBE2A, DNASE1L1, PSMA6, EXOSC8, LPIN1, USP26, PSMA2, RPL3L, RPL5, PLAAT2, BHMT, TOPORS, DEDD2,
FBXO45, KAT5, MPG, PSMD14, MTMR2, POFUT3, BCO2, LIN28A, MGAM, GK, DAO, GLS, EDEM3, IDUA, CRAT, CAT, GPD1, USP40, FBXL19, PNPLA3, GLUL, SGSH, APOA5, FOXL2, MGAT1,
USP48, APEX2, PSMA4, DHDH, DHPS, RNF216, CROT, RPL19, UBE2S, GYG2, WFS1, ANAPC10, DCP1B, KHSRP, NTHL1, SESN2, GSK3A, UBAP1, RPS17, FBXW9, RPL26L1, CDK7, TENT4B, ENOSF1, DCPS,
HEXB, ADH4, DCLRE1C, RLIM, GDA, ENTPD2, ZSWIM9, APC, RBX1, FGF23, ACOT8, NOCT, ADAMTS9, RPL28, SCARB1, MAN1B1, TBL1XR1, ARSB, SMG1, JKAMP, PFKFB3, TTC3, LYPLA1, LIPC, USP8,
APOC3, FBXL12, CYP46A1, KMO, RPS7, ASPA, RPS3, HMGB1, EDC3, ENO2, CYP1A2, CNOT1, TKT, USP49, UGT1A1, SDSL, ACAA1, PELO, RIPK1, RNF6, PDE8A, UBE2N, GTF2H4, SLC9A1, AGRN,
ADPGK, SLC27A4, ESD, PRODH, POP1, PHYH, GLUD1, UPF3A, TATDN2, PSMD7, RPL10A, RPL4, ALDH6A1, STAB2, PNPLA4, TATDN3, PLA2G2E, FBXL2, CHFR, CYP7A1, USP34, RNF115, NUDT7, SKP1, SLC25A10,
TPP1, BCAN, LIN28B, ADAMTS13, RPL12, AKT1, UPF1, ACAD8, OGN, ADIPOQ, GPC1, LIPA, RNASE6, SIAH2, ALDH2, PRKACG, IDE, NUDT18, PNLIPRP2, KLHL42, TRERF1, CNOT6L, PDE4B, USP17L20, NPL,
ALDH1B1, FBXW11, PTEN, PPT1, ANAPC11, SMPDL3B, MAD2L1, GBA3, TALDO1, OGA, CPQ, RPIA, CPA2, USP47, XRCC3, FBXL4, GAD1, USP17L12, GNS, UROC1, RPS21, CYP26C1, BNIP3L, USP17L13, GAD2,
RPL6, TRIM63, RPS8, BFAR, PMAIP1, AURKB, CYP4F3, TRAF2, PSMC4, RBKS, SLC27A2, PDE4A, LRP5, UBE2R2, GNPDA1, PSMA1, KPNB1, FUT4, GPI, STS, NUDT9, RPE, PLA2G12B, RNF41, PLA2G4F,
RPL21, PLCB3, CHI3L1, UBE2L6, HSD17B4, KIF16B, PLD4, PLCE1, CBR3, UBE2W, PLCB1, HMGA2, PLA1A, XRN2, ISG20, CLPSL1, BNIP3, SKP2, EIF4G1, PLA2G2F, ZHX2, NAGLU, RPL37A, UPP1, ABHD6,
SMG7, MTPAP, ALDH4A1, CAD, USP17L4, NEIL3, KHK, USP20, GAPDHS, NCBP2, OGG1, CDC27, ATXN3L, RPLP1, GPX1, UPF2, AIFM1, USP17L11, NEU2, RPL27, RPL7, GPD2, PGLYRP2, APOA2, FBXL7,
PAFAH1B2, CDC23, PCSK9, RNF126, ERCC4, LDLR, KERA, USP17L10, ENPP4, MNAT1, PDE4D, ATM, USP3, DERL3, GCSH, FUT2, PTTG1, UBE2E1, SPOPL, PCCA, ZMPSTE24, UBXN2B, PLCH2, LIPI, ARRB1,
PSMA7, CDO1, NOS2, CHID1, RPL18A, OS9, LSM5, PLD1, UBR1, USP46, USP17L21, USP1, EXOSC10, DTD2, USP16, ALDOA, AMBP, DDAH1, PRKACA, PNPLA2, NCAN, HPSE, SAT1, PPP2CA, RAB7A,
ALDH5A1, MEIOB, TRIM13, CHI3L2, USP17L5, NT5C, MPST, USP17L3, DPYSL5, AUH, PPARD, EIF4E, CLOCK, RPL24, FBXO2, PLCG1, PLA2G4D, FAAH, GPC2, PPP2R5C, ZFP36, DDIT3, ISG15, AMT, UPP2,
ZNRF3, SMURF1, RNASEH2C, RPL36A, GLB1, CTBS, CHEK2, SAT2
